Organism: Homo sapiens
Source: Harmonizome dataset HMDB Metabolites of Enzymes
Set type: metabolite
Association: protein-metabolite associations by manual literature curation
Measurement: association by literature curation

Genes (26):
APOC2, CEL, CES1, DGAT1, DGAT2, GPAT3, LIPC, LIPE, LIPF, LIPG, LPL, MGLL, MOGAT1, MOGAT2, MOGAT3, MTTP, P4HB, PLB1, PLIN4, PNLIP, PNLIPRP1, PNLIPRP2, PNLIPRP3, PNPLA2, PNPLA3,
PNPLA4

Gene set: TG(18:2(9Z,12Z)/18:2(9Z,12Z)/18:3(6Z,9Z,12Z))[iso3]
Link: http://www.hmdb.ca/metabolites/HMDB10489
